# VAMP5

Organism: Homo sapiens
Source: miEAA, miRTarBase mature

microRNAs (2):
- hsa-miR-335-5p
- hsa-miR-9-5p
